Organism: Homo sapiens
Source: Harmonizome dataset TargetScan Predicted Conserved microRNA Targets
Set type: microRNA
Association: target gene-microRNA associations predicted using conserved miRNA seed sequences
Measurement: association by computational motif search

Genes (118):
OCM2 MYB OCM MBNL2 RLF QKI DNAJC14 MAL DRP2 TCEANC2 GEMIN5 CRNKL1 EIF2S1 LHFPL4 PSMA5 KLHL18 SEPTIN6 ORMDL2 ARID1B FLI1 FGFR1 SF1 TXLNA HDAC4 SMG5
PHC3 FNDC5 GABBR2 TET1 ZSWIM6 ADCYAP1 TCEAL5 SPOCK2 TCEAL3 NDUFC2 BACE1 SYNC FMO2 HDGF SKIDA1 PEG3 SESN2 MED14 PKIA GPR173 ITGAV RNLS SMURF1 PPIL6 NRK
SHROOM4 FGF12 NUAK1 MEF2D KALRN EEF1AKMT2 ITCH SMPD3 CERS2 TNPO3 PGCKA1 USP53 RTKN2 DNAJB12 PPP3R1 AHDC1 CHMP7 TOX GIGYF1 PTPRD BAZ2B IRGC OSBPL3 ISL2 ZNF662
ATXN1L RNASE13 HNRNPU TFE3 PAPPA ARHGEF12 AP5B1 TMEM231 VPS26B FBXW11 CLCN5 PLAG1 PCLO SLC24A2 ATP1B2 IFFO2 TAL1 SCNN1A OGDH RGS16 BAHD1 CORO2B BLTP3A KLK10 IQSEC2
BSDC1 SYVN1 HLF TLN2 ABLIM1 LSAMP PAK6 KIAA1549L RBFOX2 USF3 TMEM178B ELFN2 SH3TC2 AFF2 SCRT2 GPR26 BEND4 MLLT6

Gene list: hsa-miR-1262
microRNA 1262. microRNAs (miRNAs) are short (20-24 nt) non-coding RNAs that are involved in post-transcriptional regulation of gene expression in multicellular organisms by affecting both the stability and translation of mRNAs. miRNAs are transcribed by RNA polymerase II as part of capped and polyadenylated primary transcripts (pri-miRNAs) that can be either protein-coding or non-coding. The primary transcript is cleaved by the Drosha ribonuclease III enzyme to produce an approximately 70-nt stem-loop precursor miRNA (pre-miRNA), which is further cleaved by the cytoplasmic Dicer ribonuclease to generate the mature miRNA and antisense miRNA star (miRNA*) products. The mature miRNA is incorporated into a RNA-induced silencing complex (RISC), which recognizes target mRNAs through imperfect base pairing with the miRNA and most commonly results in translational inhibition or destabilization of the target mRNA. The RefSeq represents the predicted microRNA stem-loop. [provided by RefSeq, Sep 2009] (NCBI Entrez Gene Database, 100302279)
Link: http://www.targetscan.org/cgi-bin/targetscan/vert_70/targetscan.cgi?mirg=hsa-miR-1262
